Phenotype: nuclear pore variant
Species: Caenorhabditis elegans
Database: WormBase phenotype annotations
Description: Any variation that disrupts the assembly, distribution, localization or organization of any of the numerous similar discrete openings in the nuclear envelope, where the inner and outer nuclear membranes are joined.
Identifier: WBPhenotype:0001832
Parent terms: is a nuclear envelope organization variant

Genes whose perturbation gives this phenotype (4):
- npp-3 (Nuclear Pore complex Protein): (RNAi) WBPaper00006202
- npp-19 (Nucleoporin NUP35): (RNAi) WBPaper00032497
- npp-13 (Nuclear pore protein): (RNAi) WBPaper00006202
- npp-12 (BIG2 domain-containing protein): (RNAi) WBPaper00006126
